MSX2 (msh homeobox 2)
Homo sapiens, DoRothEA, low-confidence levels D and E

Confidence scale: A (highest, curated) to E (lowest, predicted from motifs or co-expression)

Confidence E, negative mode of regulation (3):
- BGLAP (bone gamma-carboxyglutamate protein)
- BCL2 (BCL2 apoptosis regulator)
- CDH2 (cadherin 2)

Confidence E, positive mode of regulation (429):
AAR2, AASDH, ABCG2, ABHD16B, ACSM1, ACTB, ADGRL3, AHDC1, AHSA1, AIP, ALDH1B1, ALKBH5, ANGPT2, ANGPTL3, ANKEF1, ANKS1A, ANO3, AOC2, AP1S2, APOL3, AR, ARHGAP33, ARHGEF25, ARPP21, ARSF,
ARSG, ASIC1, ATF7IP, ATP5F1B, ATXN7, B4GALT2, BAG4, BDNF, BMX, BNC2, BRF2, BRIX1, BTBD3, C18orf54, C3orf62, CAMTA1, CAMTA2, CAPSL, CARD10, CCDC171, CCPG1, CCR8, CDC25B, CDC27, CDH19,
CDH8, CDIN1, CDKL4, CENPC, CEP15, CEP192, CERS5, CES1, CFAP263, CFAP61, CFL2, CHADL, CHD9, CHMP1B, CHN2, CHPF, CHRM5, CLCF1, CLEC11A, CNGB1, CNOT3, CNTNAP3B, CPNE1, CRPPA, CRY2,
CRYZL1, CSTF2T, CTDSPL2, CTIF, CTXN1, CYP4F2, CYP4X1, DBNDD2, DCAF5, DCTN5, DDX3Y, DEFB132, DENND4A, DMTN, DNAAF5, DNAH12, DNAI4, DNAJC22, DNAJC28, DOCK7, DORIP1, DPPA3, DSG1, DTNB, DUOXA1,
DUSP7, EHMT2, EIF4G3, ELF5, ELMO1, ENAH, ENPP4, EPDR1, ERG, ERGIC3, ERMAP, ERN2, ERVV-1, ETFBKMT, ETV1, EYA2, FAM117A, FAM120C, FBXO11, FEZ2, FGFR1, FGL1, FIGNL2, FNDC3A, FOXRED2,
FPR3, FRMPD2, FYB1, GFOD1, GJD2, GOLGA4, GPR176, GPR37, GRIP1, GRM4, GRM7, GSPT2, GTF3C2, H2AC11, H2AC6, H2BC5, H4C12, HDAC9, HLA-DQB1, HLA-DRB1, HLA-DRB5, HNRNPR, HOPX, HORMAD2, HOXC13,
HPCAL1, HYAL1, HYAL3, IBSP, IGFBP3, IKZF4, IL11RA, IL23R, ITGAD, ITSN1, IVD, JAK1, KAT7, KCTD1, KDM1B, KHDRBS1, KHSRP, KIAA0319, KIAA1217, KIF18A, KLK10, KLRC1, KRT10, KRT35, KRT6A,
KRT86, KRTAP1-5, KRTAP10-8, KRTAP2-1, KRTAP2-4, KRTAP6-2, L3MBTL4, LANCL2, LCP1, LGALS9B, LGALS9C, LIMCH1, LMCD1, LPXN, LRRN4, LUC7L, LY6G5C, MAEA, MBD2, MBIP, MBTPS2, MCM3AP, MDGA1, MED14, MED15,
MED18, MFHAS1, MFSD12, MGA, MIA, MIB2, MID1, MLIP, MLLT10, MMP14, MNS1, MOBP, MOSPD2, MPDZ, MPP7, MRTFA, MSGN1, MSH2, MSI2, MTAP, MTRNR2L10, MUC15, MUC16, MYCN, MYH9,
MYO18B, MYOM1, NAPG, NBAS, NDUFA9, NDUFAF7, NEMF, NETO2, NFE2L1, NIPA2, NKTR, NKX2-1, NKX3-1, NPHP4, NUBPL, NUP98, OGDH, OGDHL, OR11A1, OR1G1, OR2B2, OR4A47, OR51A2, OR5B12, OR6C3,
OR6C76, OR7A17, OR8S1, OSBPL1A, OSBPL9, PAFAH1B1, PALB2, PALLD, PARP11, PCDH11Y, PCNX4, PDCD7, PDE12, PDE3A, PDIA3, PDPK1, PDS5A, PFDN4, PIERCE2, PIK3CD, PITPNB, PKDREJ, PKMYT1, PLCB1, PLEKHA5,
PLEKHH3, PLXDC2, PODNL1, POLR1F, POMGNT2, PPARGC1A, PPDPFL, PPP1R36, PPP1R8, PPP2R5E, PPP4R1, PPP6R2, PRNP, PROKR2, PRP4K, PRPS2, PSMA8, PSMC3, PSMG1, PTK7, PXT1, RAB36, RAB4B, RADIL, RALGAPA2,
RBBP8, RBM17, RBPMS2, RERE, RFC3, RNASE9, RNF111, RNF122, RP1, RPL17, RPL17-C18orf32, RPP21, RRP1B, RSL24D1, RTN1, SAMSN1, SARAF, SDC4, SEC22C, SEL1L2, SEL1L3, SERBP1, SERPINB3, SERPINB4, SETD4,
SETD5, SFTA3, SGCZ, SHROOM2, SHROOM4, SLAIN2, SLC14A2, SLC15A5, SLC20A2, SLC25A26, SLC26A10P, SLC2A13, SLC35B1, SLC46A3, SLC6A17, SLC6A20, SLCO1A2, SLCO1B1, SLCO1B3, SMARCA2, SMARCC1, SMARCE1, SNRPD1, SNRPN, SNTG1,
SOCS7, SOD1, SOX5, SP1, SPEN, SPP1, SPRED2, SQOR, SRGAP3, SRP54, SSR1, SSTR3, SSUH2, STAC2, SYNRG, SYP, TAB1, TAF11, TBC1D1, TCF4, TCTA, TDRD3, TEK, TEX101, THOC5,
THSD7A, TINAG, TLK2, TMEM11, TMEM260, TMEM62, TMX1, TNFRSF21, TOP6BL, TPT1, TRDMT1, TRIM38, TRIM5, TSPAN18, TTLL12, TTLL6, U2AF1, UBR2, UFM1, UMAD1, UNC13B, UNC5D, VRK2, WDFY4, YTHDC1,
ZBTB3, ZC3H13, ZFP64, ZG16, ZHX3, ZMPSTE24, ZMYM2, ZNF177, ZNF211, ZNF213, ZNF528, ZNF559, ZNF565, ZNF568, ZNF596, ZNF611, ZNF624, ZNF652, ZNF705A, ZNF705G, ZNF727, ZNF728, ZNF780B, ZNG1A, ZNG1E,
ZPBP, ZSCAN26, ZSCAN32, ZSCAN9
